Organism: Escherichia coli K-12
Source: Gene Ontology annotations
Aspect: biological process
Evidence codes: IMP mutant phenotype

Genes annotated directly (1):
- ahpC: acts upstream of or within, IMP PMID:2649484

GO term: response to alkyl hydroperoxide
Any process that results in a change in state or activity of a cell or an organism (in terms of movement, secretion, enzyme production, gene expression, etc.) as a result of an alkyl hydroperoxide stimulus. Alkyl hydroperoxides are monosubstitution products of hydrogen peroxide, HOOH, where the substituent is an alkyl group.
Identifier: GO:0033195
Parent terms: is a response to hydroperoxide
